Compounds and their targets, Probes & Drugs
Organism: Homo sapiens
Each line gives the genes, then the name.

SRC (inhibitor; biochemical pActivity 8.35) -> RU82209
SRC (inhibitor; covalent) -> PAS219
SRC (inhibitor; covalent) -> PASBN
SRC (inhibitor; covalent) -> PD059856
SRC (inhibitor; covalent) -> PD193755
SRC (inhibitor; covalent) -> PD194062
SRC (inhibitor; covalent) -> PD195208
SRC (inhibitor; covalent) -> PD195272
SRC (inhibitor; covalent) -> PD195432
SRC (inhibitor; covalent; biochemical pActivity 4.02) -> RU78300
SRC (inhibitor; covalent; biochemical pActivity 4.1) -> RU78262
SRC (inhibitor; covalent; biochemical pActivity 4.41) -> RU78299
SRC (inhibitor; covalent; biochemical pActivity 5.66) -> RU82129
SRC (inhibitor; covalent; biochemical pActivity 6.62); ERBB2 (covalent; biochemical pActivity 6.52; cellular pActivity 6.52); EGFR (covalent; biochemical pActivity 8.0; cellular pActivity 8.0) -> PD004324
SRC (inhibitor; covalent; biochemical pActivity 6.68) -> T338C Src-IN-1
SRC (inhibitor; covalent; biochemical pActivity 8.52); HCK (biochemical pActivity 8.52); FGFR1 (biochemical pActivity 5.08) -> DGY-06-116
SRC (inhibitor; covalent; biochemical pActivity 9.6) -> RU84687
SRD5A1 (biochemical pActivity 5.29; cellular pActivity 5.29) -> PD181083
SRD5A1 (biochemical pActivity 5.4); SRD5A2 (biochemical pActivity 5.4) -> PD181929
SRD5A1 (biochemical pActivity 5.47) -> PD182394
SRD5A1 (biochemical pActivity 5.61) -> PD179611
SRD5A1 (biochemical pActivity 5.77) -> PD182393
SRD5A1 (biochemical pActivity 6.18); SRD5A2 (biochemical pActivity 6.18); AR (biochemical pActivity 5.05) -> PD240073
SRD5A1 (biochemical pActivity 6.52); SRD5A2 (biochemical pActivity 6.24) -> PD179609
SRD5A1 (biochemical pActivity 6.53; cellular pActivity 6.53) -> PD179129
SRD5A1 (biochemical pActivity 6.93); SRD5A2 (biochemical pActivity 6.93) -> FK-143
SRD5A1 (biochemical pActivity 7.39; cellular pActivity 7.97) -> AS-601811
SRD5A1 (biochemical pActivity 7.39; cellular pActivity 8.34) -> CHEMBL118446
SRD5A1 (biochemical pActivity 8.0) -> LY-266111
SRD5A1 (biochemical pActivity 8.62); SRD5A2 (biochemical pActivity 9.3) -> dutasteride
SRD5A1 (biochemical pActivity 8.77); SRD5A2 (biochemical pActivity 8.77) -> ONO-3805
SRD5A1 (cellular pActivity 5.85) -> PD182266
SRD5A1 (cellular pActivity 6.34); SRD5A2 (cellular pActivity 7.52) -> PD119276
SRD5A1 (inhibitor; biochemical pActivity 8.1); SRD5A2 (biochemical pActivity 5.76) -> BEXLOSTERIDE
SRD5A1 (modulator); SRD5A2 (modulator) -> IZONSTERIDE
SRD5A2 (biochemical pActivity 4.85) -> GAMOLENIC ACID
SRD5A2 (biochemical pActivity 5.0) -> Fluoren-2-carbonsaeure
SRD5A2 (biochemical pActivity 5.55) -> PD181180
SRD5A2 (biochemical pActivity 6.1) -> PD182001
SRD5A2 (biochemical pActivity 6.33) -> PD178162
